Gene set: Light chain deposition disease
Species: Homo sapiens
Database: Enrichr library Rare Diseases AutoRIF ARCHS4 Predictions
Set type: genes associated with a disease
Resource: https://amp.pharm.mssm.edu/geneshot/

Genes (200):
SRC, PIM3, TPCN1, CD274, GNS, RNF19B, CTSA, ACP2, RAB5C, TYROBP, SLC15A3, MAPKAPK2, TICAM1, LACTB, PXDC1, CMKLR1, LRP10, MMP19, CSF1R, SBNO2, MSC, ABCD1, CAPZB, IRAK2, CD40,
USF2, ACSL1, PIK3AP1, SDF4, TCIRG1, VASP, OSCAR, IFI30, PILRA, TGFB1, CD68, TNFRSF14, RELB, TMEM127, FTL, UNC93B1, HCK, LAMP1, IL1RN, NCF2, PLEKHO2, ENG, TNS3, STK40, DPP7,
TNIP1, LHFPL2, ELF4, GM2A, CAPG, GRAMD1A, TRIM25, FOSL2, NPC2, CCR1, EMILIN2, ARHGAP31, ADORA2A, ARHGEF11, OGFR, TRIP10, NPL, IRF5, LAP3, ARHGEF10L, CD14, C3AR1, TLR2, HEXB, CCRL2,
ACP5, TFE3, RAB20, STX11, PRKCD, PLEKHM2, AMPD3, CTSH, MGAT1, C1QA, PTPN1, MAP2K3, RAB7B, PPP1R18, IER3, SLC66A2, NFKBIE, GAA, SIRPA, RASSF4, STAB1, MYO9B, CREG1, TLN1, NINJ1,
DRAM1, CD4, RXRA, LGMN, CTDSP1, CEBPB, TAP1, RNASE1, LILRB1, CD163, IL10RA, CHMP4B, EHD1, CTSB, TRAF1, MVP, TPP1, SIGLEC9, LILRB2, EHBP1L1, TNFAIP2, PARP10, ELL, ISY1-RAB43, SLCO2B1,
SPSB1, SIGLEC1, RHOG, CYP27A1, ZDHHC5, RAPGEF1, TGOLN2, SLC2A6, STAT6, MOB3C, ICAM1, IL13RA1, HELZ2, GNAI2, ANXA11, FCGRT, METRNL, PSAP, TOM1, FLVCR2, RAB35, CLCN7, SPI1, HLA-A, AP5B1,
ARAP1, C1QC, SLC43A2, PNPLA6, LILRB4, GRINA, LITAF, SOCS3, AP5Z1, LILRB5, ZC3H12A, LAPTM5, DHX58, GAK, SQOR, FOLR2, FAM20C, LGALS9, VSIG4, NUCB1, IFNGR2, H6PD, CCR5, WDR81, GRN,
PPARD, CTSL, MAN2B1, TMBIM1, GPR84, NFKB1, TNFRSF1A, PLAUR, CXCL16, NFKB2, CTSD, RIPK1, PIK3R5, TYMP, NAGLU, BCL3, GBP2, PFKFB3, FURIN, TNFRSF1B, ARHGEF2, TBC1D2B, SPHK1, CH507-9B2.1, CTSZ
